Organism: Gallus gallus
Source: Gene Ontology annotations
Aspect: biological process
Evidence codes: IEA electronic annotation

Genes annotated directly (2):
- B4GALT4 (beta-1,4-galactosyltransferase 4): involved in, IEA
- B4GALT6 (beta-1,4-galactosyltransferase 6): involved in, IEA

GO term: lactosylceramide biosynthetic process
The chemical reactions and pathways resulting in the formation of lactosylceramides that begins with the synthesis of a disaccharide core 4-Gal-beta-1,4-Glc-ceramide. This core can be further elongated with the sequential addition of various carbohydrate units and is also the precursor for the synthesis of gangliosides, globosides and isoglobosides.
Identifier: GO:0001572
Synonyms: lacto-series glycosphingolipid biosynthesis; lactosylceramide anabolism; lactosylceramide biosynthesis; lactosylceramide formation; lactosylceramide synthesis
Parent terms: is a glycosphingolipid biosynthetic process; is a ceramide biosynthetic process
